Disease: Coffin-Siris syndrome 10
Species: Mus musculus
Database: Alliance of Genome Resources disease annotations
Description: A Coffin-Siris syndrome characterized by mild to severe intellectual disability, global developmental delay, mild but distinct facial dysmorphism, fifth finger clinodactyly, and small stature that has material basis in heterozygous mutation in the SOX4 gene on chromosome 6p22.3.
Identifier: DOID:0112371
Synonyms: CSS10; IDDSDF; INTELLECTUAL DEVELOPMENTAL DISORDER WITH SPEECH DELAY AND DYSMORPHIC FACIES; SOX4-RELATED CONDITION
Parent terms: is a Coffin-Siris syndrome
Evidence codes: IEA electronic annotation

Associated genes (1):
- Sox4 (SRY (sex determining region Y)-box 4): implicated via orthology, IEA based on SOX4 (Hsa)
